Organism: Homo sapiens
Source: Enrichr library DGIdb Drug Targets 2024
Set type: protein targets of a drug or compound
Resource: https://dgidb.org/

Genes (9):
- BDNF (brain derived neurotrophic factor)
- GMNN (geminin DNA replication inhibitor)
- ATM (ATM serine/threonine kinase)
- CAMK4 (calcium/calmodulin dependent protein kinase IV)
- AR (androgen receptor)
- PRL (prolactin)
- NPY (neuropeptide Y)
- SST (somatostatin)
- GAL (galanin and GMAP prepropeptide)

Set: ESTRADIOL BENZOATE
